Organism: Homo sapiens
Source: Harmonizome dataset CTD Gene-Disease Associations
Set type: disease
Association: gene-disease associations by manual literature curation
Measurement: association by literature curation

Genes (7):
SIAH2 C1QTNF5 FDFT1 SQSTM1 CBX5 DDX17 CTNNA1

Set: Lens Diseases
Link: http://ctdbase.org/detail.go?type=disease&acc=MESH:D007905
